cytidine deaminase activity
Saccharomyces cerevisiae S288C, Gene Ontology annotations

Catalysis of the reaction: cytidine + H+ + H2O = uridine + NH4 and deoxycytidine + H+ + H2O = deoxyuridine + NH4+.

Identifier: GO:0004126
Synonyms: (deoxy)cytidine deaminase activity
Parent terms: is a hydrolase activity, acting on carbon-nitrogen (but not peptide) bonds, in cyclic amidines; is a deaminase activity
Aspect: molecular function
Evidence codes: IBA biological aspect of ancestor; IDA direct assay; IEA electronic annotation; RCA reviewed computational analysis

Genes annotated directly (1):
- CDD1 (cytidine deaminase): enables, IDA PMID:10501935; IEA; IBA; RCA (part of pyrimidine ribonucleotide salvage; occurs in cytosol; has input water; has input hydron; has input cytidine); 1 more
